GO term: monocyte differentiation
Species: Macaca mulatta
Database: Gene Ontology annotations
Description: The process in which a relatively unspecialized myeloid precursor cell acquires the specialized features of a monocyte.
Identifier: GO:0030224
Synonyms: monocyte cell differentiation
Parent terms: is a myeloid leukocyte differentiation; is a mononuclear cell differentiation
Aspect: biological process
Evidence codes: IBA biological aspect of ancestor; IEA electronic annotation

Genes annotated directly (1):
- PIR (pirin): involved in, IBA

Genes annotated directly: involved in, IEA (8):
PDE1B, THOC5, VEGFA, RXRA, BMP4, IL31RA, IFI16, MYH9
